Organism: Homo sapiens
Source: Harmonizome dataset COSMIC Cell Line Gene Mutation Profiles
Set type: cell line
Association: gene-cell line associations by mutation of gene in cell line
Measurement: gene mutation by data aggregation

Genes (472):
CDH26, OR10G2, FAM135A, MMP2, SIL1, KCNU1, YTHDC1, PTCD1, LSR, DVL2, SRGAP1, TBC1D3, UPK3A, BNIPL, AKNAD1, ITGA6, UGDH, NCAPH2, KARS1, COL28A1, AKR1B15, PIK3C2A, FGF22, ATP8B4, POLR3C,
ABCC8, PGAP6, POTEM, ZFC3H1, GLI3, NOL9, HINFP, ZNF546, CAGE1, TP53, MTSS2, FAM76B, OR2A4, NUP107, PLB1, OR10K1, TCTN3, UNC13A, SPIRE2, URGCP, MEAK7, CD37, CTC1, DDX12P, PROKR1,
PTPRCAP, COLQ, ADCY10, SLC9A3, MEF2D, SACK1B, GFI1, ZSWIM8, SERINC4, CYP21A2, NDUFB8, AP3M2, CHMP4C, LCP1, LMO2, SCNN1B, POM121, JMJD1C, CHRM5, PLEKHM2, SLC25A2, TTC4, CCDC74A, OR1L6, PGM2L1,
HFM1, SPEF2, PRDM10, DNAJB9, LRFN5, SLC27A1, KRT71, ILF3, IGFN1, PLA2G6, CAP2, SPATA31D1, HS1BP3, PDCD11, ZNF37A, FNDC1, IQSEC1, DMXL1, TRIM51, MEF2A, TDH, PLEKHG1, DNAH10, PCDH11Y, OR9G1,
FER1L5, MUC2, HK2, HERC2, PUS7L, ZNF521, NOS1AP, SPATA21, ACAP3, SYTL5, EFHC2, MARVELD3, ZFAND4, ZNF138, SMPD4, CBL, ZNF786, PIKFYVE, ADGRG4, SLC12A3, DPYD, ZGLP1, OTOG, SLCO4A1, NPHS1,
TAF1D, ZNF705A, ZNF101, AHCY, ASPN, RAPGEF4, HMCN1, CR1, ANKRD35, AQR, DHX38, ZSCAN18, ERCC4, ZNF335, PTPRU, CKB, ERI2, HP, EP300, LAMC1, ASTN1, CD28, RYR2, NT5C1A, HLA-DRB1,
GRIP2, MICAL2, ZC2HC1C, SALL3, EML4, ZNF382, PANK4, MACF1, UGT1A9, COMMD9, CSF3R, GON4L, ZFYVE28, TRIM64C, DIDO1, NCOR1, CRY2, AXDND1, IRF2BP2, SNRPA, TIGIT, DST, BCL2L13, ASAP3, LAMA5,
ZNF208, ZNF74, SHC2, ARVCF, GASK1A, TICAM1, ZBP1, FRRS1, HIC2, GIMAP8, NLRP3, WBP2, TEAD4, MED13L, ZC3H6, PLEKHO1, ATP13A2, WSB2, PAXIP1, FOSL2, KEL, LY6H, PCDHB16, SLC27A5, CPZ,
ABCD3, SHCBP1L, POLG, TMEM183A, RYR3, ZNF862, DCAF11, ADAMTS20, IGFLR1, PKHD1L1, ARHGEF3, KLHL18, CHMP1A, KRT10, LCA5, ZNF514, KLHL25, ABCA13, ANXA7, CSH2, RANBP3L, GLIPR1L1, MYO9A, FPGS, DSC3,
VPS13A, CYP4F11, GTF2IRD2, TGFBR3, NINL, CDH7, RRBP1, RGL1, GNPTAB, PTCH2, CLOCK, TLR1, RIPK4, TCN2, ACE, WEE2, USP40, EML1, ANGPT4, STX12, PRPF6, ACTA1, BRWD1, ASXL3, C2CD3,
SPTA1, EXTL1, DOCK6, NEB, NOP10, CSH1, REV1, ZNF431, BOC, OR4A15, FERMT3, WDFY3, FGD5, HEATR1, TPTE, BOLA1, SPATA19, MGA, FHIP1B, COX16, RFWD3, ZKSCAN1, CD5L, ZNF236, CBLN2,
VAC14, SLC9A2, VWA5B1, ATP10D, COPA, RGS1, NSD1, SNTA1, CSK, COMP, NFRKB, ZNF585B, PGD, OR5AU1, TECTA, TMED2, RTN2, TOP2B, COMT, CYP2R1, GCNT2, GPAT4, SLC6A11, PBX4, VRK2,
RP1L1, THADA, TREM1, SHLD2P1, FLT4, MYB, DNAH2, GALNT11, OR4P4, BBX, FMN1, ANXA3, PAPPA2, PTPN14, OSBPL1A, TCERG1L, CEP164, LTBP2, MED14, ESR1, TBX1, DRC3, G6PC1, ZDHHC13, BMP7,
OTUD4P1, PLEKHH2, HTR1F, WNK2, GLG1, LRRCC1, DNAJC12, UNC13B, TMEM145, NIPSNAP2, CLCN6, LRGUK, PLXNB1, STS, RNF148, USH2A, ZNF93, TRIM28, FCGBP, PTPN21, LAMB4, LGALS3, PLCG1, PMS2P1, PYGM,
KRT72, SYCP2L, CTNNB1, ADCY8, NAGPA, DDX59, HAUS4, CRIM1, HLA-G, CATSPERB, CEP250, CUL9, NBPF9, ZNF33B, HTRA4, CDH15, CACNA1C, COMMD10, SLC4A8, RHPN2, RAD1, IVL, ACAN, FKBP9, ARFIP2,
NAB2, ADGRG2, NUMB, UBR3, MYH2, ADPRS, GPD1, MROH2B, DNAH17, MGAM, SDC4, MYOF, RC3H1, DPEP2, DDC, SEC14L4, PTPN4, WDHD1, HYDIN, TCTN2, ITGA2, MLH3, ZFYVE26, SPATA31D4, USP24,
NOL11, TRIP11, CYP2S1, NBPF14, PCDHGB7, PJA2, EDDM3A, PROM1, ZNF706, KLF10, DHX37, FBXO41, TFE3, USP34, OASL, CNOT1, OBSCN, DNAJB2, TRPM1, LANCL1, CR1L, BAZ2A, ABCB10, BANP, CDH10,
RRM1, THOP1, HLA-DPA1, TAF7L, ZNF445, CYFIP1, ATG9B, OR8H2, ZNF605, UBQLN4, ZFPM2, SLC12A5, DEPDC5, SYCP3, TTN, LSAMP, TUBA3E, ENDOU, AMIGO3, SLC18A2, UBASH3A, GCN1, TECTB, P3H1, ZNF3,
FBXL13, LAMA2, MIA2, KIF1B, ANKRD11, ILDR1, ARHGEF26, PER1, JAG1, LAMC2, STOM, NFX1, MS4A14, COL11A2, ZNF586, RSPH10B, ADI1, STK24, BRCA2, ITGA11, PUM2, SH3BGR

Gene set: SNU-398
